# PSMD2

Organism: Homo sapiens
Source: Harmonizome dataset Pathway Commons Protein-Protein Interactions
Set type: interacting protein
Association: protein-protein associations from low-throughput or high-throughput protein-protein interaction data
Measurement: association by data aggregation

proteasome (prosome, macropain) 26S subunit, non-ATPase, 2. The 26S proteasome is a multicatalytic proteinase complex with a highly ordered structure composed of 2 complexes, a 20S core and a 19S regulator. The 20S core is composed of 4 rings of 28 non-identical subunits; 2 rings are composed of 7 alpha subunits and 2 rings are composed of 7 beta subunits. The 19S regulator is composed of a base, which contains 6 ATPase subunits and 2 non-ATPase subunits, and a lid, which contains up to 10 non-ATPase subunits. Proteasomes are distributed throughout eukaryotic cells at a high concentration and cleave peptides in an ATP/ubiquitin-dependent process in a non-lysosomal pathway. An essential function of a modified proteasome, the immunoproteasome, is the processing of class I MHC peptides. This gene encodes one of the non-ATPase subunits of the 19S regulator lid. In addition to participation in proteasome function, this subunit may also participate in the TNF signalling pathway since it interacts with the tumor necrosis factor type 1 receptor. A pseudogene has been identified on chromosome 1. Alternative splicing results in multiple transcript variants of this gene. [provided by RefSeq, Jul 2013] (NCBI Entrez Gene Database, 5708)

Genes (2319):
A2M, AAK1, AARS1, AARSD1, AASS, ABAT, ABCA1, ABCA9, ABCB1, ABCB7, ABCD1, ABCD3, ABCE1, ABCF1, ABCF3, ABHD12, ABRA, ABRAXAS2, ACAA1, ACACA, ACACB, ACAD9, ACADVL, ACAT1, ACIN1,
ACLY, ACO2, ACOT8, ACOX1, ACP1, ACSL5, ACSM3, ACTA1, ACTB, ACTC1, ACTG1, ACTG2, ACTL6A, ACTN1, ACTN2, ACTN3, ACTN4, ACTR1A, ACTR1B, ACTR2, ACTR3, ACTR5, ACTR8, ADAMTS20, ADAMTSL4,
ADIPOR1, ADK, ADNP, ADRA2A, ADRB2, ADRM1, AFAP1, AFDN, AFG2A, AFG2B, AFG3L2, AGFG1, AGK, AGO2, AGPAT1, AGPAT5, AGRN, AHCY, AHNAK, AHNAK2, AHSG, AIFM1, AIFM2, AIMP1, AIMP2,
AJAP1, AK2, AKAP8, AKAP8L, AKR7A2, ALAD, ALB, ALDH18A1, ALDH1B1, ALDH1L2, ALDH2, ALDH3A2, ALDH7A1, ALDH8A1, ALDOA, ALDOC, ALG1, ALPK3, ALYREF, AMER1, ANAPC1, ANAPC10, ANAPC11, ANAPC2, ANAPC4,
ANAPC5, ANAPC7, ANKHD1, ANKRD17, ANLN, ANP32A, ANP32B, ANXA1, ANXA11, ANXA2, ANXA3, ANXA5, ANXA7, AP1B1, AP1G2, AP2A1, AP2B1, AP2M1, AP2S1, AP3B1, AP3D1, AP4B1, APBB1IP, APC, APEH,
APEX1, API5, APMAP, APOB, APOE, APRT, AQR, ARAP1, ARCN1, ARF1, ARF4, ARF5, ARFGAP1, ARFGEF2, ARFIP1, ARG1, ARGLU1, ARHGAP1, ARHGAP4, ARHGEF1, ARHGEF2, ARHGEF7, ARID1A, ARID4B, ARID5B,
ARL1, ARL2, ARL8A, ARPC3, ARPC4, ASAH1, ASB11, ASNS, ASPH, ASS1, ATAD1, ATAD3A, ATAD3B, ATAD3C, ATF2, ATG4C, ATG7, ATIC, ATL3, ATM, ATP1A1, ATP1A2, ATP1A3, ATP1A4, ATP1B3,
ATP2A1, ATP2A2, ATP2A3, ATP2B1, ATP2B2, ATP2B3, ATP2B4, ATP4A, ATP5F1A, ATP5F1B, ATP5F1C, ATP5F1D, ATP5ME, ATP5MF, ATP5MG, ATP5MK, ATP5PB, ATP5PD, ATP5PF, ATP5PO, ATP6V1A, ATP6V1B2, ATP6V1D, ATP6V1H, ATR,
ATRX, ATXN10, ATXN2L, ATXN7, AUP1, AURKA, AURKB, AXIN1, AZI2, BABAM1, BABAM2, BAG1, BAG2, BAG3, BAG5, BAG6, BAHCC1, BASP1, BAX, BAZ1A, BCAP31, BCAR3, BCAS2, BCL7C, BCLAF1,
BCR, BICRA, BID, BLM, BLVRB, BMP2K, BOLA2, BPTF, BRD10, BRD2, BRD4, BRD7, BRD8, BRIX1, BRWD1, BSG, BTAF1, BTRC, BUB1, BUB1B, BUB3, BYSL, BZW1, BZW2, C1QBP,
C3, C4A, CACNA1G, CACYBP, CAD, CALCOCO2, CALD1, CALM1, CALML5, CALR, CALU, CAMK1D, CAMK2D, CAMK2G, CAMKK2, CAND1, CANX, CAP1, CAPG, CAPN1, CAPN2, CAPNS1, CAPRIN1, CAPZA1, CAPZB,
CARD10, CARD9, CARM1, CARS1, CAT, CAVIN1, CAVIN3, CBFB, CBL, CBR1, CBX3, CCAR1, CCDC124, CCDC47, CCDC85C, CCM2L, CCN1, CCNA1, CCNA2, CCNB1, CCNE1, CCNE2, CCNT1, CCT2, CCT3,
CCT4, CCT5, CCT6A, CCT7, CCT8, CD2AP, CD44, CDC16, CDC20, CDC23, CDC26, CDC27, CDC37, CDC42EP1, CDC5L, CDC73, CDIPT, CDK1, CDK12, CDK2, CDK3, CDK5, CDK5RAP2, CDK9, CDKN1A,
CDKN2AIP, CDV3, CDYL, CENPE, CENPV, CEP170, CEP55, CEPT1, CFAP91, CFL1, CFLAR, CFTR, CHAF1B, CHCHD3, CHCHD6, CHD1L, CHD3, CHD4, CHD7, CHD8, CHEK1, CHERP, CHI3L1, CHLSN, CHMP2A,
CHMP4B, CHP1, CHTF18, CIRBP, CKAP4, CKAP5, CKS1B, CLASP1, CLCN2, CLEC11A, CLGN, CLIC1, CLINT1, CLP1, CLPB, CLPP, CLPX, CLSTN1, CLTA, CLTC, CLTCL1, CNBP, CNDP2, CNOT1, CNOT10,
CNOT11, CNOT12, CNOT3, CNOT4, CNP, CNR2, CNTN5, COASY, COL8A1, COLGALT1, COPA, COPB1, COPB2, COPE, COPG1, COPG2, COPS2, COPS3, COPS4, COPS5, COPS6, COPS7A, COPS8, COQ8A, CORO1C,
CORO7, COX17, COX4I1, COX5A, COX6C, COXFA4, CPLX1, CPNE3, CPSF1, CPSF2, CPSF3, CPSF4, CPSF6, CPSF7, CPT1A, CPT2, CROCC, CS, CSDE1, CSE1L, CSF1, CSK, CSMD2, CSNK1A1, CSNK1E,
CSNK2A1, CSNK2A2, CSNK2B, CSTB, CSTF3, CTBP1, CTNNA1, CTNNB1, CTNND1, CTPS1, CTPS2, CTR9, CTSD, CTSH, CTTN, CUL1, CUL2, CUL3, CUL4A, CUL4B, CUL5, CWC15, CYB5B, CYB5R3, CYBA,
CYC1, CYCS, CYFIP1, CYFIP2, CYP2U1, CYRIA, CYRIB, DACT1, DAD1, DAGLB, DARS1, DAZAP1, DBN1, DCD, DCLRE1B, DCPH1, DCTN1, DCTN2, DDB1, DDOST, DDR1, DDX1, DDX17, DDX18, DDX19A,
DDX19B, DDX20, DDX21, DDX23, DDX24, DDX39A, DDX39B, DDX3X, DDX41, DDX42, DDX46, DDX47, DDX5, DDX51, DDX52, DDX6, DECR1, DENND3, DENND6B, DEPDC7, DES, DHCR24, DHCR7, DHRS7, DHRS7B,
DHX15, DHX16, DHX29, DHX30, DHX58, DHX8, DHX9, DIAPH1, DIAPH3, DIDO1, DIMT1, DIP2B, DIRAS2, DIS3, DLAT, DLD, DLG1, DLST, DMAP1, DNAH8, DNAJA1, DNAJA2, DNAJA3, DNAJA4, DNAJB1,
DNAJB11, DNAJB12, DNAJB2, DNAJB5, DNAJB6, DNAJC10, DNAJC11, DNAJC13, DNAJC7, DNAJC9, DNM1, DNM1L, DNM2, DNM3, DNMT1, DOCK1, DOCK2, DOCK5, DOCK8, DPF2, DPM1, DPM3, DPYSL2, DRG1, DSC1,
DSG1, DSP, DST, DTD1, DTYMK, DUSP15, DYNC1H1, DYNC1I2, DYNC1LI1, DYNC1LI2, DYNLL1, DYNLRB1, EBNA1BP2, ECD, ECPAS, ECSIT, ECT2, EDC4, EEA1, EEF1A1, EEF1A2, EEF1B2, EEF1D, EEF1E1, EEF1G,
EEF2, EEFSEC, EFTUD2, EGFR, EHD1, EHD4, EHHADH, EHMT1, EIF2AK4, EIF2B4, EIF2D, EIF2S1, EIF2S2, EIF2S3, EIF3A, EIF3B, EIF3C, EIF3D, EIF3E, EIF3F, EIF3G, EIF3H, EIF3I, EIF3K, EIF3L,
EIF4A1, EIF4A2, EIF4A3, EIF4E, EIF4ENIF1, EIF4G1, EIF4G2, EIF4G3, EIF4H, EIF5A, EIF5B, EIPR1, ELAVL1, ELF2, ELFN1, ELMO2, ELOB, ELOC, ELP1, EMD, ENAH, ENO1, EP400, EPB41L3, EPC1,
EPHX1, EPN1, EPPK1, EPRS1, EPS15, EPS15L1, EPS8L2, ERAL1, ERBB2, ERBIN, ERC1, ERCC1, ERCC3, ERCC6L, ERGIC3, ERLIN1, ERLIN2, ERO1A, ERP29, ERP44, ESD, ESYT1, ESYT2, ETF1, ETFA,
ETV3, ETV6, EWSR1, EXOC1, EXOC2, EXOC3, EXOC4, EXOC5, EXOC7, EXOSC1, EXOSC10, EXOSC6, EZR, FAF1, FAF2, FAM117B, FAM120A, FAM162A, FAM186B, FANCD2, FANCI, FANCM, FAR1, FARSA, FARSB,
FASN, FASTKD1, FBL, FBXO22, FBXO25, FBXW7, FBXW8, FDFT1, FEN1, FER, FERMT1, FERMT2, FERMT3, FH, FHL2, FHOD1, FIP1L1, FIS1, FKBP1A, FKBP4, FKBP8, FLG2, FLII, FLNA, FLNB,
FLNC, FLOT1, FN1, FOSL1, FOSL2, FOXC2, FOXP1, FRMD6, FRMPD4, FSCN1, FUBP1, FUBP3, FUS, FYTTD1, FZD10, FZR1, G3BP1, G3BP2, G6PD, GABARAPL2, GABRR1, GAK, GALK1, GANAB, GAPDH,
GARS1, GART, GATAD2A, GATAD2B, GCDH, GCGR, GCN1, GEMIN4, GEMIN5, GEMIN6, GET4, GFPT1, GFPT2, GID8, GIGYF1, GJA1, GLI3, GLRX3, GLS, GLUD1, GLUD2, GMPS, GNA12, GNA13, GNA14,
GNA15, GNAI2, GNAI3, GNAL, GNAO1, GNAS, GNAT3, GNAZ, GNB1, GNB1L, GNB2, GNB3, GNB5, GNL3, GOLGA2, GOLGA4, GOLGA7, GOLGB1, GOT1, GP1BB, GPI, GPR158, GPRC5A, GPS2, GRB2,
GRK2, GRK3, GRK5, GRPEL1, GRWD1, GSDME, GSK3A, GSK3B, GSN, GSPT1, GSTK1, GSTO1, GSTP1, GTF2B, GTF2I, GTF2IRD2, GTF3C1, GTF3C2, GTF3C3, GTF3C4, GTF3C5, GTPBP1, GTPBP4, GULP1, GYS1,
H1-1, H1-10, H1-3, H1-4, H1-5, H2AC19, H2AC4, H2AZ1, H2BC13, H2BC14, H2BC3, H2BC7, H3-3A, H3-4, H4C6, HACD3, HACL2, HADH, HADHA, HADHB, HARS1, HASPIN, HAT1, HAUS7, HAX1,
HBA2, HBE1, HBG1, HBG2, HBS1L, HBZ, HCFC2, HDAC1, HDAC2, HDAC5, HDAC6, HDHD5, HDLBP, HEATR1, HEATR3, HEBP1, HEBP2, HECW1, HELLS, HERC2, HERPUD1, HIC2, HIGD1A, HIP1, HIP1R,
HIRA, HK1, HK2, HLA-A, HLA-B, HLTF, HM13, HMGA1, HMGB1, HMGB2, HMOX1, HNRNPA0, HNRNPA1, HNRNPA2B1, HNRNPA3, HNRNPAB, HNRNPC, HNRNPCL1, HNRNPD, HNRNPDL, HNRNPF, HNRNPH1, HNRNPH3, HNRNPK, HNRNPL,
HNRNPM, HNRNPR, HNRNPU, HNRNPUL1, HNRNPUL2, HOXA10, HOXB5, HP1BP3, HRNR, HSD17B10, HSD17B12, HSD17B4, HSP90AA1, HSP90AA2P, HSP90AA4P, HSP90AB1, HSP90AB2P, HSP90AB4P, HSP90B1, HSPA12A, HSPA1B, HSPA1L, HSPA2, HSPA4, HSPA5,
HSPA6, HSPA7, HSPA8, HSPA9, HSPB1, HSPBP1, HSPD1, HSPE1, HSPH1, HTATSF1, HUS1B, HUWE1, HYOU1, IARS1, IDH1, IDH2, IDH3A, IDH3B, IDH3G, IDS, IFRD2, IGF2BP1, IGF2BP2, IGF2BP3, IGF2R,
IGHA1, IGHG1, IGKC, IK, IKBIP, IKBKB, IKBKE, IKBKG, IL16, IL1B, ILF2, ILF3, ILK, ILKAP, IMMT, IMPDH2, INO80, INO80B, INO80C, INO80D, INO80E, INPP4B, INPPL1, INSM1, INTS1,
INTS12, INTS13, INTS3, INTS6, INTS8, IPO13, IPO4, IPO5, IPO7, IPO8, IPO9, IQGAP1, IQGAP2, IQGAP3, IRAK1, IRS4, IST1, ITCH, ITGA2, ITGA4, ITGA5, ITGAL, ITGB1, ITGB2, ITGB4,
ITPK1, ITPR1, ITSN2, JKAMP, JUN, JUP, KALRN, KANK2, KANSL1, KARS1, KCNG3, KCTD12, KDM1A, KHDRBS1, KHSRP, KIAA0319, KIDINS220, KIF11, KIF12, KIF20B, KIF21A, KIF27, KIF2A, KIF2C, KIF4A,
KIF5A, KIF5B, KIF5C, KIFBP, KLB, KLC1, KLF10, KLHL12, KMT2A, KMT2D, KNL1, KPNA1, KPNA2, KPNA4, KPNB1, KRT1, KRT10, KRT13, KRT14, KRT15, KRT16, KRT17, KRT18, KRT19, KRT2,
KRT4, KRT5, KRT6A, KRT6B, KRT6C, KRT7, KRT73, KRT77, KRT78, KRT8, KRT80, KRT9, KRTCAP2, KTI12, KTN1, KYNU, LAMB2, LAMP1, LANCL1, LARP1, LARP4B, LARS1, LAS1L, LBR, LBX2,
LCN12, LCP1, LDHA, LDHAL6A, LDHB, LDLRAP1, LENG9, LETM1, LGALS1, LGALS3BP, LGALS7B, LIMA1, LIMS1, LMAN1, LMAN2, LMNA, LMNB1, LMO7, LONP1, LOX, LPCAT1, LPCAT2, LRIF1, LRP1B, LRPPRC,
LRRC1, LRRC40, LRRC47, LRRC59, LRRC8C, LRRK2, LRWD1, LSM3, LTA4H, LUC7L2, LUZP1, LYPLA1, LYPLA2, LYPLAL1, LYZ, M6PR, MACF1, MACROD1, MACROH2A1, MAD1L1, MAD2L1, MAGEB10, MAGED1, MAGED2, MAGEE2,
MAGI1, MAIP1, MAP1A, MAP1B, MAP2K2, MAP2K3, MAP2K4, MAP2K7, MAP3K1, MAP3K11, MAP3K5, MAP3K7, MAP4, MAP7, MAP7D1, MAPK1, MAPK14, MAPK8, MAPKAP1, MAPRE1, MARCKS, MARK1, MARK2, MARK3, MARK4,
MARS1, MAST4, MATN4, MATR3, MAX, MBD3, MBNL1, MC1R, MCC, MCF2L2, MCM2, MCM3, MCM4, MCM5, MCM6, MCM7, MCRS1, MCTP2, MDH2, MDM2, MDM4, MDN1, MED12, MED12L, MED14,
MED16, MED4, MELK, MEMO1, MET, METTL13, MFHAS1, MIB1, MIDEAS, MIF, MLEC, MLF1, MLF2, MLH1, MLKL, MLLT11, MMS19, MOGS, MORF4L1, MORF4L2, MOS, MPDZ, MPP2, MRE11, MRGBP,
MRPL14, MRPL19, MRPL43, MRPL53, MRPS22, MRPS23, MRPS34, MRTFA, MRTO4, MSH2, MSH3, MSH5, MSH6, MSN, MTA2, MTA3, MTHFD1, MTHFD2, MTREX, MTRF1, MUC3A, MUC5AC, MVP, MYBBP1A, MYC,
MYDGF, MYH10, MYH9, MYL1, MYL12A, MYL4, MYL6, MYO15B, MYO18A, MYO1B, MYO1C, MYO1D, MYO1E, MYO1F, MYO5C, MYO9A, MYO9B, MZT2B, NAA15, NAA38, NABP2, NACA, NACC1, NAIP, NAP1L1,
NAPA, NAT1, NAT10, NAV3, NBN, NCAPD2, NCAPG, NCAPH, NCKAP1L, NCLN, NCOR1, NCOR2, NCSTN, NDC80, NDRG1, NDUFA13, NDUFA2, NDUFA5, NDUFA8, NDUFAF3, NDUFAF4, NDUFB4, NDUFS1, NDUFS2, NDUFS3,
NDUFS7, NEDD8, NEK6, NEK9, NELFB, NELFCD, NEURL4, NF1, NFIC, NFIL3, NFKB1, NFKB2, NFRKB, NHERF1, NHERF2, NIBAN1, NIBAN2, NIF3L1, NIP7, NIPBL, NIPSNAP1, NIPSNAP2, NLRP12, NME1, NME2,
NME2P1, NOD1, NOLC1, NOMO1, NOMO2, NOMO3, NONO, NOP2, NOP56, NOS2, NPC1L1, NPEPPS, NPM1, NPR1, NPTX2, NQO1, NQO2, NR2C2, NR2F2, NR2F6, NRDC, NRG1, NSDHL, NSF, NSFL1C,
NSUN2, NSUN5, NT5C2, NTPCR, NUAK1, NUB1, NUCLEOLIN, NUDC, NUDT21, NUF2, NUMA1, NUMB, NUP107, NUP133, NUP153, NUP155, NUP160, NUP188, NUP205, NUP210, NUP214, NUP37, NUP93, NUP98, OAT,
OAZ1, OAZ2, OAZ3, OBSCN, OBSL1, OGDH, OGDHL, OLA1, OPA1, OPHN1, OPLAH, ORC2, ORC3, OSBPL8, OTUB1, OTUD4, OTULINL, OXSR1, P3H1, P4HA1, P4HA2, P4HB, PA2G4, PAAF1, PABPC1,
PABPC3, PABPC4, PABPN1, PADI2, PAFAH1B3, PAICS, PAK1, PAK4, PALD1, PALS1, PARD3, PARP1, PARP4, PARVA, PARVB, PAXIP1, PBRM1, PCBP1, PCBP2, PCCA, PCCB, PCF11, PCK1, PCK2, PCM1,
PCMT1, PCNA, PCNT, PCYOX1, PDCD10, PDCD6, PDCD6IP, PDHA1, PDHA2, PDHB, PDIA3, PDIA4, PDIA6, PDLIM4, PDLIM7, PDPK1, PDS5B, PELO, PELP1, PES1, PFDN2, PFKL, PFKM, PFKP, PFN1,
PGAM1, PGAM5, PGD, PGK1, PGM1, PGM2, PGM3, PGRMC1, PGRMC2, PHB1, PHB2, PHF20, PHF5A, PHF6, PHGDH, PHLDB2, PI4KA, PICALM, PIGK, PIK3R2, PIK3R4, PIM1, PIN1, PINK1, PITX2,
PKLR, PKM, PKN1, PKN2, PKP3, PLA2G4A, PLAA, PLCB3, PLEC, PLEKHH1, PLIN3, PLK1, PLOD1, PLOD2, PLOD3, PLRG1, PLS1, PLS3, PML, PMVK, PNKD, PNN, PNP, POGZ, POLD1,
POLDIP2, POLE, POLG, POLR1A, POLR1C, POLR2A, POLR2B, POLR2E, POLR2H, POLR3A, POLR3D, POLR3E, POP4, PPA1, PPA2, PPFIA1, PPIA, PPIB, PPID, PPIF, PPIH, PPIL1, PPIP5K2, PPL, PPM1D,
PPP1CA, PPP1CB, PPP1CC, PPP2CA, PPP2CB, PPP2R1A, PPP2R1B, PPP2R2A, PPP2R2D, PPP2R3B, PPP2R5A, PPP2R5B, PPP2R5C, PPP2R5D, PPP2R5E, PPP6C, PPT1, PRAME, PRCC, PRDX1, PRDX2, PRDX3, PRDX5, PRDX6, PREX2,
PRG4, PRICKLE1, PRKAA1, PRKAA2, PRKAB1, PRKAB2, PRKACA, PRKACB, PRKAG1, PRKAG2, PRKAR1B, PRKAR2A, PRKCA, PRKCD, PRKCSH, PRKDC, PRKN, PRMT1, PRMT5, PRP4K, PRPF19, PRPF3, PRPF4, PRPF40A, PRPF6,
PRPF8, PRR11, PRR4, PRRC2A, PRRC2C, PRXL2A, PSKH2, PSMA1, PSMA2, PSMA3, PSMA4, PSMA5, PSMA6, PSMA7, PSMA8, PSMB1, PSMB2, PSMB3, PSMB4, PSMB5, PSMB6, PSMB7, PSMC1, PSMC2, PSMC3,
PSMC4, PSMC5, PSMC6, PSMD1, PSMD10, PSMD11, PSMD12, PSMD13, PSMD14, PSMD3, PSMD4, PSMD5, PSMD6, PSMD7, PSMD8, PSMD9, PSME2, PSME3, PSME4, PSTPIP2, PTBP1, PTBP2, PTBP3, PTCD3, PTGES2,
PTGES3, PTGS2, PTK2B, PTN, PTPN1, PTPN11, PTPN14, PTPN2, PTPN23, PTRH2, PUF60, PUM1, PUM2, PURA, PUS1, PWP1, PYCR1, PYGB, QARS, QKI, QPCTL, RAB10, RAB11A, RAB11FIP5, RAB14,
RAB1A, RAB1B, RAB21, RAB2A, RAB2B, RAB35, RAB5C, RAB6A, RAB7A, RAC1, RAC2, RACGAP1, RACK1, RAD18, RAD21, RAD23A, RAD23B, RAD50, RAE1, RAF1, RAG1, RALGAPA1, RALY, RAN, RANBP1,
RANBP2, RANBP9, RANGAP1, RAP1B, RAP2B, RAP2C, RARS1, RAVER1, RBBP4, RBBP5, RBBP7, RBFA, RBFOX2, RBM10, RBM14, RBM15, RBM17, RBM3, RBM39, RBM4, RBM45, RBM7, RBMS2, RBMX, RBPJ,
RBX1, RCC1, RCC2, RCN1, RCN2, RCOR1, REC8, REL, RELA, RFC2, RFC3, RFC4, RFC5, RFT1, RFX1, RFX5, RFX7, RGPD6, RGS11, RGS6, RHOC, RIF1, RIMS2, RING1, RIOK1,
RNF11, RNF130, RNF146, RNF17, RNF2, RNF20, RNF32-DT, RNGTT, RNH1, RNPEP, RO60, ROCK2, RPA1, RPL10, RPL10A, RPL11, RPL12, RPL13, RPL13A, RPL14, RPL15, RPL17, RPL18, RPL18A, RPL19,
RPL21, RPL22, RPL23, RPL23A, RPL24, RPL26, RPL26L1, RPL27, RPL27A, RPL28, RPL29, RPL3, RPL30, RPL31, RPL35, RPL35A, RPL36, RPL37A, RPL38, RPL4, RPL5, RPL6, RPL7, RPL7A, RPL8,
RPLP0, RPLP1, RPLP2, RPN1, RPN2, RPP30, RPRD2, RPS10, RPS11, RPS12, RPS13, RPS14, RPS15A, RPS16, RPS17, RPS18, RPS19, RPS2, RPS20, RPS21, RPS23, RPS24, RPS25, RPS26, RPS27,
RPS27A, RPS27L, RPS28, RPS29, RPS3, RPS3A, RPS4X, RPS4Y1, RPS5, RPS6, RPS6KA1, RPS6KA2, RPS6KA3, RPS6KA4, RPS6KA6, RPS6KB2, RPS7, RPS8, RPS9, RPSA, RRBP1, RRM1, RRP1B, RSL1D1, RTCB,
RTN4, RUNX1, RUNX2, RUVBL1, RUVBL2, RXRB, S100A10, S100A11, S100A2, S100A7, S100A8, S100A9, S1PR5, SACK1H, SACM1L, SACS, SAFB, SAMD9L, SAMHD1, SAR1B, SARS1, SARS2, SART1, SART3, SBNO2,
SCAF8, SCAMP3, SCAP, SCCPDH, SCFD2, SCO2, SCRIB, SCYL1, SCYL2, SDCBP, SDF2L1, SDF4, SDHA, SDHB, SEC11C, SEC13, SEC16A, SEC22B, SEC23A, SEC23B, SEC24A, SEC24C, SEC31A, SEC31B, SEC61A1,
SEC61B, SEC63, SEH1L, SEM1, SENP3, SEPTIN7, SEPTIN9, SERBP1, SERPINB12, SERPINB8, SERPINH1, SET, SETX, SF1, SF3A1, SF3A2, SF3A3, SF3B1, SF3B2, SF3B3, SF3B4, SFI1, SFN, SFPQ, SFXN1,
SFXN3, SGO2, SGPL1, SGTA, SH3BP1, SH3BP4, SH3RF1, SHANK2, SHC1, SHE, SHMT2, SHOC2, SHROOM3, SIK2, SIK3, SIM2, SIN3A, SIPA1L3, SIRT6, SIRT7, SKP1, SKP2, SLC16A1, SLC1A5, SLC25A1,
SLC25A10, SLC25A11, SLC25A12, SLC25A13, SLC25A18, SLC25A22, SLC25A24, SLC25A3, SLC25A4, SLC25A5, SLC25A6, SLC2A1, SLC37A4, SLC3A2, SLC7A5, SLFN5, SLIRP, SLIT2, SMAP1, SMARCA2, SMARCA4, SMARCA5, SMARCAD1, SMARCAL1, SMARCB1,
SMARCC1, SMARCC2, SMARCD1, SMARCD2, SMARCE1, SMC1A, SMC2, SMC3, SMC4, SMC6, SMCHD1, SMN2, SMTN, SMURF1, SMURF2, SMYD4, SNAPC4, SND1, SNRNP200, SNRNP40, SNRNP70, SNRPA, SNRPA1, SNRPB2, SNRPD1,
SNRPD2, SNRPD3, SNRPE, SNRPF, SNU13, SNUPN, SNW1, SNX12, SNX19, SNX2, SNX3, SNX4, SPATA31H1, SPEN, SPR, SPTAN1, SPTBN1, SPTLC1, SQOR, SQSTM1, SREK1, SRI, SRM, SRP14, SRP19,
SRP54, SRP68, SRP72, SRP9, SRPK1, SRPRA, SRPRB, SRRM1, SRRM2, SRSF1, SRSF11, SRSF2, SRSF3, SRSF4, SRSF5, SRSF6, SRSF7, SRSF9, SRXN1, SSBP1, SSR1, SSR3, SSR4, SSRP1, SSUH2,
ST13, ST6GALNAC6, STAB1, STAG1, STAG2, STAT2, STAT3, STAT5B, STAU1, STIP1, STK10, STK24, STK3, STK33, STK4, STMN1, STOM, STOML2, STON2, STRAP, STUB1, STXBP2, SUB1, SUCLG1, SUCLG2,
SUFU, SUGT1, SUMO1, SUMO2, SUMO3, SUN2, SUPT16H, SUPV3L1, SURF4, SV2A, SYK, SYMPK, SYNCRIP, SYNE1, SYNGR1, SYNJ2BP, SYVN1, TACSTD2, TAF12, TAF15, TAF2, TAF5L, TAF9, TAGLN2, TANC2,
TANK, TAOK1, TARDBP, TARS1, TARS2, TBC1D15, TBK1, TBKBP1, TBL1XR1, TBL2, TCERG1, TCF12, TCP1, TDG, TECR, TENM2, TET3, TEX2, TF, TFAM, TFG, TFPT, TFRC, TGM3, THAP1,
THOC1, THOC2, THRAP3, TIA1, TIAL1, TIMM10, TIMM23, TIMM44, TIMM50, TIMM9, TKT, TLN1, TLN2, TLR7, TM9SF2, TMED10, TMED2, TMED9, TMEM109, TMEM131L, TMEM205, TMEM33, TMEM43, TMOD3, TMPO,
TMPRSS11A, TMX1, TNFAIP2, TNFRSF18, TNFRSF1A, TNIK, TNK1, TNK2, TNKS, TNKS2, TNPO1, TNPO2, TNPO3, TNR, TNS2, TOMM22, TOMM34, TOMM70, TOP1, TOP2A, TOP3A, TOR1AIP1, TOX4, TP53, TP53BP1,
TP63, TPH1, TPI1, TPM1, TPM3, TPM4, TPP1, TPR, TPX2, TRABD2A, TRAF6, TRAK1, TRAP1, TRIM21, TRIM25, TRIM28, TRIP12, TRIP13, TRMT1L, TRPM1, TRRAP, TRUB1, TSG101, TSN, TSSK6,
TTC1, TTC27, TTC9C, TTK, TTLL12, TTN, TUBA1A, TUBA1B, TUBA1C, TUBA3C, TUBA3E, TUBA4A, TUBAL3, TUBB, TUBB1, TUBB2A, TUBB3, TUBB4A, TUBB4B, TUBB6, TUBB8, TUBG1, TUBGCP2, TUBGCP3, TUBGCP4,
TUFM, TWF1, TWNK, TXN, TXNDC5, TXNL1, TYMS, U2AF1, U2AF2, U2SURP, UACA, UBA1, UBA5, UBA52, UBA7, UBAP2L, UBB, UBC, UBD, UBE2C, UBE2D1, UBE2E1, UBE2L3, UBE2M, UBE2N,
UBE2NL, UBE2Q1, UBE2S, UBE3A, UBE3C, UBL4A, UBL5, UBLCP1, UBN1, UBQLN1, UBQLN4, UBR2, UBR4, UBR5, UBTF, UBXN6, UBXN7, UCHL5, UCK2, UFC1, UFD1, UFL1, UFM1, UGDH, ULK3,
UMPS, UNC119, UNC45A, UPF1, UPF2, UQCRC1, UQCRC2, UQCRFS1, URI1, USO1, USP10, USP11, USP14, USP15, USP19, USP24, USP36, USP39, USP48, USP7, USP9X, USP9Y, UTP18, UTRN, VAMP3,
VAMP8, VAPA, VARS1, VASP, VAT1, VCAM1, VCL, VCP, VDAC1, VDAC2, VDAC3, VIM, VPS33A, VPS33B, VPS35, VPS36, VPS45, VPS4A, VPS51, VRK1, VTA1, WAPL, WASF1, WASF2, WASHC5,
WDFY3, WDR1, WDR18, WDR33, WDR36, WDR5, WDR77, WIPF1, WIZ, WRAP73, WRNIP1, XKRX, XPO1, XPO4, XPO5, XPO6, XPO7, XPOT, XRCC4, XRCC5, XRCC6, XRN1, XRN2, XYLT1, YAF2,
YARS1, YBEY, YBX1, YBX3, YEATS4, YES1, YLPM1, YME1L1, YTHDC2, YTHDF2, YWHAB, YWHAE, YWHAG, YWHAQ, YWHAZ, YY1, ZBTB1, ZBTB16, ZBTB18, ZBTB4, ZBTB40, ZBTB7C, ZC3H18, ZC3H7B, ZC3HC1,
ZFHX3, ZMPSTE24, ZNF106, ZNF121, ZNF281, ZNF318, ZNF326, ZNF354B, ZNF541, ZNF586, ZNF638, ZNF676, ZNF703, ZNF740, ZNFX1, ZNG1F, ZWILCH, ZYX, ZZEF1

Link: http://www.ncbi.nlm.nih.gov/gene/5708
